# positive regulation of ERAD pathway (GO:1904294)

Organism: Homo sapiens
Source: miEAA, GO Annotations indirect mature

microRNAs (215):
hsa-miR-548az-5p hsa-miR-6765-3p hsa-miR-6838-3p hsa-miR-588 hsa-miR-7855-5p hsa-miR-6858-3p hsa-miR-7162-3p hsa-miR-769-5p hsa-miR-551b-5p hsa-miR-892c-5p hsa-miR-4436b-5p hsa-miR-5580-3p hsa-miR-484 hsa-miR-6516-5p hsa-miR-548f-5p hsa-miR-4799-5p hsa-miR-3170 hsa-miR-4537 hsa-miR-16-5p hsa-miR-3179 hsa-miR-6855-5p hsa-miR-6883-5p hsa-miR-548n hsa-miR-4659a-3p hsa-miR-6509-3p
hsa-miR-371a-5p hsa-miR-4435 hsa-miR-4728-5p hsa-miR-6890-5p hsa-miR-3978 hsa-miR-3164 hsa-miR-149-3p hsa-miR-450a-1-3p hsa-miR-193b-5p hsa-miR-6511a-5p hsa-miR-6785-5p hsa-miR-4540 hsa-let-7d-5p hsa-miR-670-3p hsa-miR-548x-5p hsa-miR-4468 hsa-miR-4762-5p hsa-miR-548g-5p hsa-miR-378a-5p hsa-miR-3714 hsa-miR-6805-5p hsa-miR-921 hsa-miR-6848-5p hsa-miR-6757-5p hsa-miR-4789-3p
hsa-miR-548l hsa-miR-92b-3p hsa-let-7e-5p hsa-miR-6077 hsa-miR-1277-5p hsa-miR-455-3p hsa-miR-30c-2-3p hsa-miR-5694 hsa-miR-329-3p hsa-miR-3622b-3p hsa-miR-4671-3p hsa-miR-4433a-3p hsa-miR-4701-5p hsa-miR-6847-5p hsa-miR-3122 hsa-miR-6499-3p hsa-miR-4716-5p hsa-miR-3672 hsa-miR-1238-3p hsa-miR-202-3p hsa-miR-3622a-3p hsa-miR-331-3p hsa-miR-372-5p hsa-miR-561-3p hsa-miR-98-5p
hsa-miR-3174 hsa-miR-6134 hsa-miR-548s hsa-miR-92a-2-5p hsa-miR-4500 hsa-miR-222-3p hsa-miR-3202 hsa-let-7i-5p hsa-miR-541-3p hsa-miR-4781-3p hsa-miR-7847-3p hsa-miR-30c-1-3p hsa-miR-3163 hsa-miR-3927-3p hsa-miR-1910-3p hsa-miR-548aw hsa-miR-6848-3p hsa-miR-373-5p hsa-miR-5196-5p hsa-miR-4517 hsa-miR-1250-3p hsa-miR-4283 hsa-miR-6831-5p hsa-miR-155-3p hsa-miR-7106-5p
hsa-miR-6846-5p hsa-miR-6086 hsa-miR-4442 hsa-miR-6769b-5p hsa-miR-5002-5p hsa-miR-153-5p hsa-miR-4753-3p hsa-miR-3190-3p hsa-miR-760 hsa-miR-371b-5p hsa-miR-377-5p hsa-miR-6788-5p hsa-miR-4692 hsa-miR-124-3p hsa-miR-6079 hsa-miR-4738-3p hsa-miR-142-3p hsa-miR-4659b-3p hsa-miR-6072 hsa-miR-3916 hsa-miR-889-3p hsa-miR-19a-3p hsa-miR-4295 hsa-miR-4257 hsa-miR-616-5p
hsa-miR-6513-5p hsa-miR-590-5p hsa-miR-3185 hsa-miR-654-5p hsa-miR-423-3p hsa-miR-3663-5p hsa-miR-3187-3p hsa-miR-1288-5p hsa-miR-1468-3p hsa-miR-298 hsa-let-7c-5p hsa-miR-3913-5p hsa-miR-4747-5p hsa-miR-1305 hsa-miR-615-3p hsa-miR-6843-3p hsa-miR-6073 hsa-miR-215-5p hsa-let-7f-5p hsa-miR-1226-3p hsa-miR-362-3p hsa-miR-8485 hsa-miR-34a-5p hsa-miR-1264 hsa-miR-4789-5p
hsa-miR-6768-5p hsa-miR-409-3p hsa-miR-21-5p hsa-miR-218-5p hsa-miR-6131 hsa-miR-4514 hsa-miR-603 hsa-miR-642b-3p hsa-miR-4458 hsa-miR-4451 hsa-miR-887-5p hsa-let-7g-5p hsa-miR-212-5p hsa-miR-382-5p hsa-miR-6864-3p hsa-miR-3118 hsa-miR-134-5p hsa-miR-548t-5p hsa-miR-6799-5p hsa-miR-3941 hsa-miR-548aj-5p hsa-miR-6807-5p hsa-miR-130b-5p hsa-miR-197-3p hsa-miR-642a-3p
hsa-miR-6769a-5p hsa-miR-3666 hsa-let-7b-5p hsa-miR-6820-3p hsa-miR-5583-3p hsa-miR-301b-3p hsa-miR-6859-5p hsa-miR-193b-3p hsa-miR-7106-3p hsa-miR-1255a hsa-miR-4710 hsa-miR-590-3p hsa-miR-92a-3p hsa-miR-130a-3p hsa-miR-1247-3p hsa-miR-1255b-5p hsa-miR-744-5p hsa-miR-6891-3p hsa-miR-4528 hsa-miR-33a-3p hsa-let-7a-5p hsa-miR-454-3p hsa-miR-27b-5p hsa-miR-6851-5p hsa-miR-539-3p
hsa-miR-3125 hsa-miR-6080 hsa-miR-7-5p hsa-miR-377-3p hsa-miR-7854-3p hsa-miR-190a-3p hsa-miR-192-5p hsa-miR-4778-3p hsa-miR-5011-5p hsa-miR-301a-3p hsa-miR-19b-3p hsa-miR-130b-3p hsa-miR-4786-5p hsa-miR-3689d hsa-miR-4755-3p
